neural tube development
Gallus gallus, Gene Ontology annotations

The process whose specific outcome is the progression of the neural tube over time, from its formation to the mature structure. The mature structure of the neural tube exists when the tube has been segmented into the forebrain, midbrain, hindbrain and spinal cord regions. In addition neural crest has budded away from the epithelium.

Identifier: GO:0021915
Parent terms: is a tube development; is a epithelium development; part of nervous system development; part of chordate embryonic development
Child terms with annotated genes: neural tube formation (21); neural tube patterning (5); floor plate development (3)
Aspect: biological process
Evidence codes: IBA biological aspect of ancestor; IEA electronic annotation; IEP expression pattern; ISS sequence or structural similarity

Genes annotated directly (5):
- PTN (pleiotrophin): involved in, IEP PMID:19526365
- GRHL2 (grainyhead like transcription factor 2): involved in, IBA
- TGFB2 (transforming growth factor beta 2): involved in, IEP PMID:15828015
- TRIM71 (tripartite motif containing 71): involved in, ISS
- PROX1 (prospero homeobox 1): involved in, IEP PMID:11789987

Genes annotated directly: involved in, IEA (6):
- ALDH1A2 (aldehyde dehydrogenase 1 family member A2)
- DACT1 (dishevelled binding antagonist of beta catenin 1)
- DVL1 (dishevelled segment polarity protein 1)
- PKD1 (polycystin 1, transient receptor potential channel interacting)
- PLXNA2 (plexin A2)
- SEMA3C (semaphorin 3C)

Further genes annotated to more specific terms (26):
BMP5, LOC107049953, SCRIB, ARL13B, ATP6AP2, PLXNB2, COBL, A0A8V0XTP1, KDM2B, CDH7, VASP, GRHL3, MTHFD1L, LRP2, PTCH1, BMP7, TRAF6, PRICKLE1, PHACTR4, RALA, FOXB1, DEAF1, MTHFD1, DSP, CDH2,
SHH
